# spondyloepimetaphyseal dysplasia with joint laxity, type 3

Organism: Homo sapiens
Source: GenCC gene-disease validity submissions

Genes (1):
- EXOC6B (exocyst complex component 6B): strong (autosomal recessive, Ambry Genetics); definitive (autosomal recessive, ClinGen) PMID:10022848 PMID:26669664; strong (autosomal recessive, Labcorp Genetics (formerly Invitae)) PMID:26669664 PMID:30284759; supportive (autosomal recessive, Orphanet) PMID:36779427

Identifier: MONDO:0032724
